Pathway: tetrapyrrole biosynthesis II
Species: Saccharomyces cerevisiae
Database: YeastCyc, ConsensusPathDB

Genes (4):
HEM3, HEM1, HEM2, HEM4
